signal release
Homo sapiens, Harmonizome dataset GO Biological Process Annotations 2015

The process in which a signal is secreted or discharged into the extracellular medium from a cellular source. (Gene Ontology, GO_0023061)

Link: http://amigo.geneontology.org/amigo/term/GO:0023061
Set type: biological process

Genes (155):
ABAT ACVR2B ADM ADORA3 AGTR2 ALDH5A1 ANXA1 AQP1 BAIAP3 BRSK1 BTK C2CD4A C2CD4B CACNA1A CACNA1B CACNA1C CAMK2G CARTPT CDK16 CHAT CPLX1 CPLX3 CRHR1 CYB5R4 DNAJC5
DOC2A DOC2B DVL1 EDN1 EDN3 EIF2AK3 EXOC3L1 FAM3B FFAR1 FFAR4 FKBP1B FZD4 GAD1 GAD2 GAL GATA3 GHRH GHRHR GHRL GHSR GLS GLS2 GPR119 GRM4 HNF1B
HRH3 HSPA8 HTT IL1RN IL6 ILDR2 INHBA LEP LIN7A LIN7B LIN7C LTBP4 LY6E LYN MAFA MAOA MC4R MYO5A NEUROD1 NPFF NRXN1 NRXN2 NRXN3 PCLO PDX1
PDZD11 PPFIA1 PPFIA2 PPFIA3 PPFIA4 PPT1 PTPRN RAB11B RAB11FIP2 RAB11FIP5 RAB1A RAB3A RAPGEF4 RIMS1 RIMS2 RPH3A RPH3AL SLC17A7 SLC18A2 SLC18A3 SLC22A2 SLC30A8 SLC32A1 SLC38A2 SLC5A7
SLC6A1 SLC6A11 SLC6A12 SLC6A13 SMAD2 SMPD3 SNAP23 SNAP25 SNAPIN SNPH SNX19 STX1A STXBP1 STXBP3 SYN1 SYN2 SYN3 SYT1 SYT10 SYT11 SYT12 SYT13 SYT14 SYT16 SYT17
SYT2 SYT3 SYT4 SYT5 SYT6 SYT7 SYT8 SYT9 SYTL1 SYTL2 SYTL3 SYTL4 SYTL5 TACR2 TBX3 TC2N TMF1 TRPV4 TSPOAP1 UBE2Q1 UNC13A UNC13B VAMP2 VAMP3 VAMP5
VGF VIP WNT7A XBP1 YWHAZ
